phosphorelay signal transduction system
Aspergillus nidulans FGSC A4, Gene Ontology annotations

A conserved series of molecular signals found in prokaryotes and eukaryotes; involves autophosphorylation of a histidine kinase and the transfer of the phosphate group to an aspartate that then acts as a phospho-donor to response regulator proteins.

Identifier: GO:0000160
Synonyms: histidyl-aspartyl phosphorelay
Parent terms: is a intracellular signal transduction
Child terms with annotated genes: osmosensory signaling via phosphorelay pathway (4)
Aspect: biological process
Evidence codes: IBA biological aspect of ancestor; IEA electronic annotation; ISA sequence alignment; NAS non-traceable author statement

Genes annotated directly (1):
- tcsA: involved in, NAS PMID:10905426; IBA; IEA | acts upstream of or within, ISA PMID:10905426

Genes annotated directly: involved in, IBA; IEA (12):
- ANIA_06820 (protein hk-8-3)
- ANIA_02581 (protein hk-8-1)
- ANIA_04818 (protein hk-8-4)
- ANIA_03214 (protein hk-8-5)
- ANIA_07945 (protein hk2)
- pkhB (protein phkB)
- ANIA_03102 (protein phkA)
- ANIA_04447 (protein hk-9)
- ypdA (protein ypdA)
- ANIA_04113 (protein hk-8-2)
- ANIA_09048 (protein hk-8-7)
- ANIA_02363 (protein hk-8-6)

Genes annotated directly: involved in, IEA (7):
- sskA (protein sskA)
- ANIA_04134 (kinase-regulated response transcription factor srrC)
- fphA (protein fphA)
- tcsB (putative sensor histidine kinase/response regulator TcsB/Sln1)
- nikA
- ANIA_07572 (protein kinase RIM15)
- srrA
